# SB-657836-AAA

Organism: Homo sapiens
Source: DSigDB
Evidence: kinase inhibitor profiling, GSK panel

Targets (1):
- IKBKE (inhibitor of nuclear factor kappa B kinase subunit epsilon): 8.05% of control activity at 1uM
